Organism: Homo sapiens
Source: Alliance of Genome Resources disease annotations
Evidence codes: IAGP association of genotype and phenotype; IEA electronic annotation

Associated genes (2):
- OSGEP (O-sialoglycoprotein endopeptidase): implicated via orthology, IEA based on KAE1 (Sce)
- EGF (epidermal growth factor): implicated, IAGP PMID:17671655

Further genes annotated to more specific terms (6):
CLDN16, CLDN19, CNNM2, FXYD2, RRAGD, TRPM6

Disease: primary hypomagnesemia
A metal metabolism disorder characterized by very low serum magnesium levels often with secondary hypocalcemia with onset typically in the first months of life.
Identifier: DOID:0060879
Synonyms: familial hypomagnesemia with hypercalciuria and nephrocalcinosis; HOMG; magnesium deficiencies; magnesium deficiency; primary familial hypomagnesemia
Parent terms: is a nutritional deficiency disease; is a metal metabolism disorder
Child terms with annotated genes: renal hypomagnesemia 3 (1); renal hypomagnesemia 5 with ocular involvement (1); renal hypomagnesemia 4 (1); intestinal hypomagnesemia 1 (1); renal hypomagnesemia 6 (1); renal hypomagnesemia 2 (1); renal hypomagnesemia 7, with or without dilated cardiomyopathy (1)
